Organism: Arabidopsis thaliana
Source: Gene Ontology annotations
Aspect: molecular function
Evidence codes: EXP inferred from experiment; IBA biological aspect of ancestor; IDA direct assay; IEA electronic annotation; IGI genetic interaction; IMP mutant phenotype; ISS sequence or structural similarity; TAS traceable author statement

Genes annotated directly (41):
- ABI1 (Protein phosphatase 2C family protein): enables, EXP PMID:10645425; IDA PMID:8898906; IDA PMID:9537523; IEA; 1 more
- ABI2 (Protein phosphatase 2C family protein): enables, EXP PMID:11882947; IDA PMID:9165752; IEA; IBA; 1 more
- AT2G30020 (Protein phosphatase 2C family protein): enables, IDA PMID:17630279; IEA; IBA
- AT2G35680 (Phosphotyrosine protein phosphatases superfamily protein): enables, IEA; ISS
- AT3G05640 (Protein phosphatase 2C family protein): enables, IDA PMID:25038254; IEA; IBA
- AT3G06670 (binding protein): enables, IDA PMID:28586645
- AT3G12620 (Protein phosphatase 2C family protein): enables, EXP PMID:27494702; IEA; IBA
- AT4G11040 (Protein phosphatase 2C family protein): enables, TAS PMID:25415980; IEA; IBA
- AT5G10900 (Calcineurin-like metallo-phosphoesterase superfamily protein): enables, IBA
- AT5G56610 (Phosphotyrosine protein phosphatases superfamily protein): enables, IEA; ISS
- BSU1: enables, IDA PMID:14977918; IEA; IBA
- CPK28 (calcium-dependent protein kinase 28): enables, IDA PMID:29358080
- CPL1 (C-terminal domain phosphatase-like 1): enables, EXP PMID:12149434; IDA PMID:18506580; IEA
- CPL2 (carboxyl-terminal domain (ctd) phosphatase-like 2): enables, EXP PMID:15388846; IDA PMID:18506580; IEA
- CPL3: enables, EXP PMID:12149434; IEA
- CPL5 (RNA polymerase II carboxy-terminal domain phosphatase-like protein): enables, EXP PMID:21231936; IEA
- FYPP1 (Calcineurin-like metallo-phosphoesterase superfamily protein): enables, IDA PMID:22715043; IEA; IBA
- FYPP3 (flower-specific, phytochrome-associated protein phosphatase 3): enables, IDA PMID:22715043; IEA; IBA
- HAB1 (HYPERSENSITIVE TO ABA1): enables, IDA PMID:19855047; IEA; IBA
- HAB2 (homology to ABI2): enables, IDA PMID:41566959; IEA; IBA
- HAI1 (PP2C protein (Clade A protein phosphatases type 2C)): enables, IGI with SGD:S000002164 PMID:22007837; IEA; IBA
- POL (Protein phosphatase 2C family protein): enables, IDA PMID:12573213; IEA; IBA
- PP2A: enables, IEA; IBA; ISS PMID:8382968
- PP2A-1 (protein phosphatase 2A-2): enables, IEA; IBA; ISS PMID:8382968
- PP2C5 (phosphatase 2C5): enables, IDA PMID:20488890; IEA; IBA
- PP2CA (protein phosphatase 2CA): enables, IMP PMID:16339800; TAS PMID:9448270; IEA; IBA
- PP5.2 (protein phosphatase 5.2): enables, IEA; IBA; ISS PMID:12068129
- PP7: enables, IDA PMID:9862444; IEA; IBA
- PPX1 (protein phosphatase X 1): enables, IDA PMID:28586645; IEA; IBA; ISS PMID:8292782
- PPX2 (protein phosphatase X 2): enables, IEA; IBA; ISS PMID:8292782
- TAP38 (thylakoid-associated phosphatase 38): enables, EXP PMID:20126264; IEA; IBA
- TOPP1 (type one protein phosphatase 1): enables, IDA PMID:21222654; IEA; IBA
- TOPP2: enables, IDA PMID:21222654; IEA; IBA; ISS PMID:7678768
- TOPP3: enables, IDA PMID:21222654; IEA; IBA; ISS PMID:7678768
- TOPP4: enables, IDA PMID:21222654; IDA PMID:25010794; IEA; IBA
- TOPP5: enables, IDA PMID:21222654; IEA; IBA; ISS PMID:7678768
- TOPP6: enables, EXP PMID:21222654; IEA; IBA
- TOPP7 (Calcineurin-like metallo-phosphoesterase superfamily protein): enables, IDA PMID:21222654; IEA; IBA
- TOPP8 (Calcineurin-like metallo-phosphoesterase superfamily protein): enables, IDA PMID:21222654; IMP PMID:29991535; IEA; IBA
- TOPP9 (Calcineurin-like metallo-phosphoesterase superfamily protein): enables, IDA PMID:21222654; IMP PMID:29991535; IEA; IBA
- WIN2 (HOPW1-1-interacting 2): enables, IDA PMID:18266921; IEA; IBA

Genes annotated directly: enables, IEA; IBA (65):
- AT3G62260 (Protein phosphatase 2C family protein)
- AT4G16580 (Protein phosphatase 2C family protein)
- AT3G63320 (Protein phosphatase 2C family protein)
- AT4G31860 (Protein phosphatase 2C family protein)
- AT3G02750 (Protein phosphatase 2C family protein)
- PP2A-4 (protein phosphatase 2A-4)
- AT5G24940 (Protein phosphatase 2C family protein)
- AT1G43900 (Protein phosphatase 2C family protein)
- KAPP (kinase associated protein phosphatase)
- AT4G08260 (Protein phosphatase 2C family protein)
- AT4G28400 (Protein phosphatase 2C family protein)
- PLL2 (pol-like 2)
- PAPP2C (phytochrome-associated protein phosphatase type 2C)
- AT3G63340 (kinase superfamily protein)
- AT4G32950 (Protein phosphatase 2C family protein)
- AT5G53140 (Protein phosphatase 2C family protein)
- PLL3 (pol-like 3)
- HAI3 (highly ABA-induced PP2C protein 3)
- AT3G16800 (Protein phosphatase 2C family protein)
- BSL3 (BRI1 suppressor 1 (BSU1)-like 3)
- AT3G06270 (Protein phosphatase 2C family protein)
- AT3G16560 (Protein phosphatase 2C family protein)
- AT1G78200 (Protein phosphatase 2C family protein)
- AT1G16220 (Protein phosphatase 2C family protein)
- DBP1 (DNA-binding protein phosphatase 1)
- AT2G05050 (Protein phosphatase 2C family protein)
- AT1G47380 (Protein phosphatase 2C family protein)
- AT2G25070 (Protein phosphatase 2C family protein)
- AT1G09160 (Protein phosphatase 2C family protein)
- PP2CG1 (Protein phosphatase 2C family protein)
- AT5G27930 (Protein phosphatase 2C family protein)
- AHG1 (Protein phosphatase 2C family protein)
- AT3G15260 (Protein phosphatase 2C family protein)
- AT5G26010 (Protein phosphatase 2C family protein)
- BSL1 (BRI1 suppressor 1 (BSU1)-like 1)
- AT1G67820 (Protein phosphatase 2C family protein)
- HAI2 (highly ABA-induced PP2C protein 2)
- AT1G18030 (Protein phosphatase 2C family protein)
- AT5G10740 (Protein phosphatase 2C family protein)
- PLL5 (pol-like 5)
- AT1G07160 (Protein phosphatase 2C family protein)
- PP2A-3 (protein phosphatase 2A-3)
- AT3G27140 (Protein phosphatase 2C family protein)
- AT3G51470 (Protein phosphatase 2C family protein)
- AT2G40860 (protein kinase family protein / protein phosphatase 2C (PP2C) family protein)
- PP2C52 (Protein phosphatase 2C family protein)
- AT1G34750 (Protein phosphatase 2C family protein)
- AT1G79630 (Protein phosphatase 2C family protein)
- AT1G03590 (Protein phosphatase 2C family protein)
- AT1G48040 (Protein phosphatase 2C family protein)
- BSL2 (BRI1 suppressor 1 (BSU1)-like 2)
- PLL4 (poltergeist like 4)
- PIA1
- AT1G68410 (Protein phosphatase 2C family protein)
- AT3G17250 (Protein phosphatase 2C family protein)
- PP2A-2 (protein phosphatase 2A-2)
- AT4G33500 (Protein phosphatase 2C family protein)
- AT5G01700 (Protein phosphatase 2C family protein)
- AT5G66720 (Protein phosphatase 2C family protein)
- AT3G23360 (Protein phosphatase 2C family protein)
- PLL1 (poltergeist like 1)
- PBCP (Protein phosphatase 2C family protein)
- PP2C74 (Protein phosphatase 2C family protein)
- AT2G34740 (protein phosphatase 2C family protein)
- AT1G48120

Genes annotated directly: enables, IEA (17):
AT2G04930 MKP2 AT2G02290 AT1G20320 AT2G20050 AT1G73820 CPL4 AT1G43610 AT5G54210 PHS1 DSPTP1 AT5G26760 AT3G17550 AT1G43600 WOL AT1G17545 AT5G23470

Genes annotated directly: enables, IEA; ISS; IBA (9):
AT3G17090, AT3G51370, AT3G55050, AT4G06599, AT4G33920, AT4G38520, AT5G02760, AT5G06750, AT5G66080

Shown not to apply (1):
- AT3G09970 (Calcineurin-like metallo-phosphoesterase superfamily protein): enables, IDA PMID:26742850

Further genes annotated to more specific terms (4):
SOS3, SSP4, SSP4b, SSP5

GO term: protein serine/threonine phosphatase activity
Catalysis of the reaction: protein serine phosphate + H2O = protein serine + phosphate, and protein threonine phosphate + H2O = protein threonine + phosphate.
Identifier: GO:0004722
Synonyms: serine/threonine specific protein phosphatase activity
Parent terms: is a phosphoprotein phosphatase activity
Child terms with annotated genes: calcium-dependent protein serine/threonine phosphatase activity (1); [pyruvate dehydrogenase (acetyl-transferring)]-phosphatase activity (1); RNA polymerase II CTD heptapeptide repeat phosphatase activity (17)
